Organism: Rattus norvegicus
Source: Rat Genome Database disease ontology annotations
Evidence codes: ISO sequence orthology

Genes annotated directly (1):
- Ranbp2 (RAN binding protein 2): ISO from ClinVar PMID:19118815 | susceptibility, ISO from OMIM; ISO PMID:19118815

Disease: ENCEPHALOPATHY, ACUTE, INFECTION-INDUCED, 3
Identifier: DOID:9003471
Synonyms: ANE; FAMILIAL ACUTE NECROTIZING ENCEPHALOPATHY; IIAE3
Parent terms: is a brain disease
